Organism: Mus musculus
Source: Alliance of Genome Resources disease annotations
Further genes annotated only to more specific terms: 4890
Evidence codes: IEA electronic annotation

Associated genes (21):
- Aco2 (aconitase 2, mitochondrial): implicated via orthology, IEA based on ACO1 (Sce)
- Gria1 (glutamate receptor, ionotropic, AMPA1 (alpha 1)): implicated via orthology, IEA based on GluRIA (Dme)
- Gria2 (glutamate receptor, ionotropic, AMPA2 (alpha 2)): implicated via orthology, IEA based on GluRIA (Dme)
- Gria3 (glutamate receptor, ionotropic, AMPA3 (alpha 3)): implicated via orthology, IEA based on GluRIA (Dme)
- Gria4 (glutamate receptor, ionotropic, AMPA4 (alpha 4)): implicated via orthology, IEA based on GluRIA (Dme)
- Hgf (hepatocyte growth factor): marker via orthology, IEA based on HGF (Hsa)
- Il6 (interleukin 6): marker via orthology, IEA based on IL6 (Hsa)
- Irf2bp1 (interferon regulatory factor 2 binding protein 1): implicated via orthology, IEA based on Pits (Dme)
- Irf2bp2 (interferon regulatory factor 2 binding protein 2): implicated via orthology, IEA based on Pits (Dme)
- Irf2bpl (interferon regulatory factor 2 binding protein-like): implicated via orthology, IEA based on Pits (Dme)
- Mecp2 (methyl CpG binding protein 2): implicated via orthology, IEA based on MECP2 (Hsa)
- Pdcd10 (programmed cell death 10): implicated via orthology, IEA based on PDCD10 (Hsa)
- Smarca1 (SNF2 related chromatin remodeling ATPase 1): implicated via orthology, IEA based on Iswi (Dme)
- Smarca5 (SNF2 related chromatin remodeling ATPase 5): implicated via orthology, IEA based on Iswi (Dme)
- Sod2 (superoxide dismutase 2, mitochondrial): implicated via orthology, IEA based on SOD2 (Hsa)
- Taok1 (TAO kinase 1): implicated via orthology, IEA based on Tao (Dme)
- Taok2 (TAO kinase 2): implicated via orthology, IEA based on Tao (Dme)
- Taok3 (TAO kinase 3): implicated via orthology, IEA based on Tao (Dme)
- Tmem63a (transmembrane protein 63a): implicated via orthology, IEA based on Tmem63 (Dme)
- Tmem63b (transmembrane protein 63b): implicated via orthology, IEA based on Tmem63 (Dme)
- Tmem63c (transmembrane protein 63c): implicated via orthology, IEA based on Tmem63 (Dme)

Disease: central nervous system disease
A nervous system disease that affects either the spinal cord (myelopathy) or brain (encephalopathy) of the central nervous system.
Identifier: DOID:331
Synonyms: central nervous system diseases; central nervous system disorder; CNS Disease; CNS disorder
Parent terms: is a nervous system disease
Child terms with annotated genes: autoimmune disease of central nervous system (164); endocrine-cerebro-osteodysplasia syndrome (1); hyperekplexia (7); renal cysts and diabetes syndrome (1); hemiplegia (2); ocular motility disease (76); quadriplegia (2); neurodegenerative disease (2087); spinal cord disease (646); movement disease (904); paraplegia (129); encephalomyelitis (121); Central Nervous System Infections (120); Central Nervous System Neoplasms (422); brain disease (4353); meningitis (45)
